CHUK (component of inhibitor of nuclear factor kappa B kinase complex)
Homo sapiens, KEA3, Cheng.PPI library

Content: binding partners compiled by Cheng and colleagues

Interacting proteins (106):
- IRAK1 (interleukin 1 receptor associated kinase 1)
- IRS1 (insulin receptor substrate 1)
- PRKCQ (protein kinase C theta)
- MAP3K7 (mitogen-activated protein kinase kinase kinase 7)
- TAB2 (TGF-beta activated kinase 1 (MAP3K7) binding protein 2)
- CLTC (clathrin heavy chain)
- SMAD2 (SMAD family member 2)
- NFKB1 (nuclear factor kappa B subunit 1)
- PAX8 (paired box 8)
- MAP3K1 (mitogen-activated protein kinase kinase kinase 1)
- IKBKE (inhibitor of nuclear factor kappa B kinase subunit epsilon)
- CUL1 (cullin 1)
- FKBP5 (FKBP prolyl isomerase 5)
- AKT2 (AKT serine/threonine kinase 2)
- MYH9 (myosin heavy chain 9)
- NCOR2 (nuclear receptor corepressor 2)
- CALM1 (calmodulin 1)
- TP53 (tumor protein p53)
- PPM1B (protein phosphatase, Mg2+/Mn2+ dependent 1B)
- IRF5 (interferon regulatory factor 5)
- MYL12A (myosin light chain 12A)
- NOTCH3 (notch receptor 3)
- PTPN11 (protein tyrosine phosphatase non-receptor type 11)
- CDC40 (cell division cycle 40)
- HTT (huntingtin)
- CTNNB1 (catenin beta 1)
- TGFBR1 (transforming growth factor beta receptor 1)
- NFKBIE (NFKB inhibitor epsilon)
- H3-4 (H3.4 histone, cluster member)
- IKBKB (inhibitor of nuclear factor kappa B kinase subunit beta)
- KRT17 (keratin 17)
- TUBB4A (tubulin beta 4A class IVa)
- CREBBP (CREB binding lysine acetyltransferase)
- KEAP1 (kelch like ECH associated protein 1)
- MAVS (mitochondrial antiviral signaling protein)
- ELP1 (elongator acetyltransferase complex subunit 1)
- TRAF3IP2 (TRAF3 interacting protein 2)
- TUBB (tubulin beta class I)
- TRAF2 (TNF receptor associated factor 2)
- CDC37 (cell division cycle 37, HSP90 cochaperone)
- SMAD3 (SMAD family member 3)
- NR2C2 (nuclear receptor subfamily 2 group C member 2)
- EIF2AK2 (eukaryotic translation initiation factor 2 alpha kinase 2)
- UBE2I (ubiquitin conjugating enzyme E2 I)
- ACTG1 (actin gamma 1)
- PRKDC (protein kinase, DNA-activated, catalytic subunit)
- CLU (clusterin)
- EEF1A2 (eukaryotic translation elongation factor 1 alpha 2)
- DUSP1 (dual specificity phosphatase 1)
- UBE2N (ubiquitin conjugating enzyme E2 N)
- TRAF6 (TNF receptor associated factor 6)
- PIAS1 (protein inhibitor of activated STAT 1)
- ERC1 (ELKS/RAB6-interacting/CAST family member 1)
- EP300 (EP300 lysine acetyltransferase)
- NFKBIB (NFKB inhibitor beta)
- TNF (tumor necrosis factor)
- TNFRSF1A (TNF receptor superfamily member 1A)
- TRIM40 (tripartite motif containing 40)
- STAP2 (signal transducing adaptor family member 2)
- FOXO3 (forkhead box O3)
- AKT1 (AKT serine/threonine kinase 1)
- CASP8 (caspase 8)
- CSF2RA (colony stimulating factor 2 receptor subunit alpha)
- MYL6 (myosin light chain 6)
- BCL10 (BCL10 immune signaling adaptor)
- TAX1BP1 (Tax1 binding protein 1)
- MYH14 (myosin heavy chain 14)
- TRIM27 (tripartite motif containing 27)
- UBE2E3 (ubiquitin conjugating enzyme E2 E3)
- MYO1D (myosin ID)
- NLRP2 (NLR family pyrin domain containing 2)
- PEBP1 (phosphatidylethanolamine binding protein 1)
- MYC (MYC proto-oncogene, bHLH transcription factor)
- TNFAIP3 (TNF alpha induced protein 3)
- NEDD8 (NEDD8 ubiquitin like modifier)
- MAP3K14 (mitogen-activated protein kinase kinase kinase 14)
- MYH10 (myosin heavy chain 10)
- NCOA3 (nuclear receptor coactivator 3)
- ARRB2 (arrestin beta 2)
- PRKCD (protein kinase C delta)
- SRC (SRC proto-oncogene, non-receptor tyrosine kinase)
- HSP90AB1 (heat shock protein 90 alpha family class B member 1)
- NFKBIA (NFKB inhibitor alpha)
- TP63 (tumor protein p63)
- TRPC4AP (transient receptor potential cation channel subfamily C member 4 associated protein)
- MAP3K3 (mitogen-activated protein kinase kinase kinase 3)
- CHEK1 (checkpoint kinase 1)
- PRKCI (protein kinase C iota)
- RELB (RELB proto-oncogene, NF-kB subunit)
- TUBA3C (tubulin alpha 3c)
- MAP3K11 (mitogen-activated protein kinase kinase kinase 11)
- PRKCB (protein kinase C beta)
- TP73 (tumor protein p73)
- TANK (TRAF family member associated NFKB activator)
- CSNK2A1 (casein kinase 2 alpha 1)
- CUEDC2 (CUE domain containing 2)
- AURKA (aurora kinase A)
- MAP3K8 (mitogen-activated protein kinase kinase kinase 8)
- HSPA9 (heat shock protein family A (Hsp70) member 9)
- CAPZA1 (capping actin protein of muscle Z-line subunit alpha 1)
- IKBKG (inhibitor of nuclear factor kappa B kinase regulatory subunit gamma)
- NFKB2 (nuclear factor kappa B subunit 2)
- RELA (RELA proto-oncogene, NF-kB subunit)
- HSP90AA1 (heat shock protein 90 alpha family class A member 1)
- ESR1 (estrogen receptor 1)
- COPS5 (COP9 signalosome subunit 5)
